colorectal adenocarcinoma
Xenopus tropicalis, Alliance of Genome Resources disease annotations

A colorectal carcinoma that derives from epithelial cells of glandular origin.

Identifier: DOID:0050861
Synonyms: ADENOCARCINOMA OF THE LARGE INTESTINE
Parent terms: is a colorectal carcinoma; is a adenocarcinoma
Child terms with annotated genes: rectum adenocarcinoma (8); colon adenocarcinoma (55)
Evidence codes: IEA electronic annotation

Associated genes (60):
- stra6 (signaling receptor and transporter of retinol STRA6): marker via orthology, IEA based on STRA6 (Hsa)
- smarcb1 (SWI/SNF related BAF chromatin remodeling complex subunit B1): marker via orthology, IEA based on SMARCB1 (Hsa)
- socs1 (suppressor of cytokine signaling 1): marker via orthology, IEA based on SOCS1 (Hsa)
- cyp4f2 (cytochrome P450 family 4 subfamily F member 2): implicated via orthology, IEA based on CYP4F8 (Hsa)
- mapk1 (mitogen-activated protein kinase 1): implicated via orthology, IEA based on MAPK1 (Hsa)
- yme1l1 (YME1 like 1 ATPase): implicated via orthology, IEA based on YME1 (Sce)
- ier2 (immediate early response 2): marker via orthology, IEA based on IER2 (Hsa)
- arpc2 (actin related protein 2/3 complex subunit 2): marker via orthology, IEA based on ARPC2 (Hsa)
- rnaset2 (ribonuclease T2): implicated via orthology, IEA based on RNASET2 (Hsa)
- myd88 (myeloid differentiation primary response 88): marker via orthology, IEA based on MYD88 (Hsa)
- tp73 (tumor protein p73): marker via orthology, IEA based on TP73 (Hsa)
- slc7a5 (solute carrier family 7 member 5): marker via orthology, IEA based on SLC7A5 (Hsa)
- bcl2l1 (BCL2 like 1): marker via orthology, IEA based on BCL2L1 (Hsa)
- brd8 (bromodomain containing 8): marker via orthology, IEA based on Brd8 (Rno)
- il16 (interleukin 16): implicated via orthology, IEA based on IL16 (Hsa)
- raf1 (Raf-1 proto-oncogene, serine/threonine kinase): marker via orthology, IEA based on RAF1 (Hsa)
- cd44 (CD44 molecule (IN blood group)): implicated via orthology, IEA based on CD44 (Hsa)
- ezh2 (enhancer of zeste 2 polycomb repressive complex 2 subunit): implicated via orthology, IEA based on EZH2 (Hsa)
- mapk8 (mitogen-activated protein kinase 8): marker via orthology, IEA based on MAPK8 (Hsa)
- tpst1 (tyrosylprotein sulfotransferase 1): implicated via orthology, IEA based on TPST1 (Hsa)
- tyms (thymidylate synthetase): marker via orthology, IEA based on Tyms (Rno)
- fgfr2 (fibroblast growth factor receptor 2): implicated via orthology, IEA based on FGFR2 (Hsa)
- kmt2b (lysine methyltransferase 2B): implicated via orthology, IEA based on KMT2B (Hsa)
- ercc6 (excision repair cross-complementation group 6): marker via orthology, IEA based on ERCC6 (Hsa)
- rab24 (RAB24, member RAS oncogene family): implicated via orthology, IEA based on RAB24 (Hsa)
- tp53 (tumor protein p53): marker via orthology, IEA based on TP53 (Hsa)
- xrcc1 (X-ray repair complementing defective repair in Chinese hamster cells 1): implicated via orthology, IEA based on XRCC1 (Hsa)
- ca12 (carbonic anhydrase XII): marker via orthology, IEA based on CA12 (Hsa)
- fos (FBJ murine osteosarcoma viral oncogene homolog): marker via orthology, IEA based on FOS (Hsa)
- gsk3b (glycogen synthase kinase 3 beta): marker via orthology, IEA based on GSK3B (Hsa)
- erbb3 (erb-b2 receptor tyrosine kinase 3): marker via orthology, IEA based on ERBB3 (Hsa)
- ccdc17 (coiled-coil domain containing 17): implicated via orthology, IEA based on CCDC17 (Hsa)
- utp23 (UTP23, small subunit processome component): implicated via orthology, IEA based on UTP23 (Hsa)
- fam151a (family with sequence similarity 151 member A): implicated via orthology, IEA based on FAM151A (Hsa)
- kcnh1 (potassium voltage-gated channel subfamily H member 1): implicated via orthology, IEA based on KCNH1 (Hsa)
- ccdc17l (coiled-coil domain-containing protein 17 like): implicated via orthology, IEA based on CCDC17 (Hsa)
- ncoa2 (nuclear receptor coactivator 2): marker via orthology, IEA based on NCOA2 (Hsa)
- rgs5 (regulator of G-protein signaling 5): implicated via orthology, IEA based on RGS5 (Hsa)
- gstm1 (glutathione S-transferase mu 1): implicated via orthology, IEA based on GSTM1 (Hsa)
- gpx4 (glutathione peroxidase 4): implicated via orthology, IEA based on GPX4 (Hsa)
- gjb3 (gap junction protein beta 3): implicated via orthology, IEA based on GJB3 (Hsa)
- flt3 (fms related tyrosine kinase 3): implicated via orthology, IEA based on FLT3 (Hsa)
- bcl2l2 (BCL2-like 2): marker via orthology, IEA based on BCL2L2 (Hsa)
- junb (jun B proto-oncogene): marker via orthology, IEA based on JUNB (Hsa)
- borcs5 (BLOC-1 related complex subunit 5): implicated via orthology, IEA based on BORCS5 (Hsa)
- braf (B-Raf proto-oncogene, serine/threonine kinase): implicated via orthology, IEA based on BRAF (Hsa)
- cyp4f22 (cytochrome P450 family 4 subfamily F member 22): implicated via orthology, IEA based on CYP4F8 (Hsa)
- gata6 (GATA binding protein 6): implicated via orthology, IEA based on GATA6 (Hsa)
- hpca (hippocalcin): marker via orthology, IEA based on HPCA (Hsa)
- stat5b (signal transducer and activator of transcription 5B): marker via orthology, IEA based on STAT5B (Hsa) | implicated via orthology, IEA based on STAT5B (Hsa)
- cyp24a1 (cytochrome P450 family 24 subfamily A member 1): implicated via orthology, IEA based on CYP24A1 (Hsa)
- rictor (RPTOR independent companion of MTOR, complex 2): marker via orthology, IEA based on RICTOR (Hsa)
- birc7 (baculoviral IAP repeat containing 7): marker via orthology, IEA based on BIRC7 (Hsa)
- emx2 (empty spiracles homeobox 2): marker via orthology, IEA based on EMX2 (Hsa)
- jun (jun proto-oncogene): marker via orthology, IEA based on JUN (Hsa)
- pcsk4 (proprotein convertase subtilisin/kexin type 4): implicated via orthology, IEA based on PCSK4 (Hsa)
- runx1 (RUNX family transcription factor 1): marker via orthology, IEA based on RUNX1 (Hsa)
- gstt1 (glutathione S-transferase theta 1): implicated via orthology, IEA based on GSTT1 (Hsa)
- rsph1 (radial spoke head component 1): implicated via orthology, IEA based on RSPH1 (Hsa)
- kdr (kinase insert domain receptor): implicated via orthology, IEA based on KDR (Hsa)

Further genes annotated to more specific terms (48):
csf1r fosl2 chd4 mmp9.2 eef2.2 lox slc67a1 gata1 smc2 stat4 srsf5 srsf6 pik3r3 mmp2 map2k7 apc stat3.2 ctnnb1 jak2 src eef2 stat1 pik3ca foxa1 bcl2
stat6 tet2 pfas fech ubr5 pcsk5 stat3 hmgb1 bax gsto2 rac1 fosl1 tgfb1 LOC100490385 srsf4 nos2 gstk1 kdm6a mgmt abhd5 LOC101730710 daxx anxa7
